Disease: peroxisomal biogenesis disorder
Species: Mus musculus
Database: Alliance of Genome Resources disease annotations
Description: A peroxisomal biogenesis disorder that has material basis in defects in PEX genes.
Identifier: DOID:0080377
Synonyms: peroxisome biogenesis disorders
Parent terms: is a peroxisomal disease
Child terms with annotated genes: peroxisome biogenesis disorder 2A (2); peroxisome biogenesis disorder 3A (1); peroxisome biogenesis disorder 4A (1); peroxisome biogenesis disorder 5A (1); peroxisome biogenesis disorder 6A (1); peroxisome biogenesis disorder 7A (1); peroxisome biogenesis disorder 8A (1); peroxisome biogenesis disorder 10A (1); peroxisome biogenesis disorder 11A (1); peroxisome biogenesis disorder 12A (1); peroxisome biogenesis disorder 13A (1); peroxisome biogenesis disorder 2B (1); Heimler syndrome 1 (1); Heimler syndrome 2 (1); peroxisome biogenesis disorder 1B (1); peroxisome biogenesis disorder 3B (1); peroxisome biogenesis disorder 4B (1); peroxisome biogenesis disorder 5B (1); peroxisome biogenesis disorder 6B (1); peroxisome biogenesis disorder 7B (1); peroxisome biogenesis disorder 8B (1); peroxisome biogenesis disorder 9B (1); peroxisome biogenesis disorder 11B (1); peroxisome biogenesis disorder 10B (1); Peroxisome Biogenesis Disorder, Complementation Group 14 (1); Zellweger syndrome (19)
Evidence codes: IEA electronic annotation

Associated genes (8):
- Pex1 (peroxisomal biogenesis factor 1): implicated via orthology, IEA based on PEX1 (Sce)
- Pex5l (peroxisomal biogenesis factor 5-like): implicated via orthology, IEA based on Pex5 (Dme)
- Pex5 (peroxisomal biogenesis factor 5): implicated via orthology, IEA based on Pex5 (Dme)
- Pex6 (peroxisomal biogenesis factor 6): implicated via orthology, IEA based on PEX6 (Sce)
- Rhob (ras homolog family member B): implicated via orthology, IEA based on Rho1 (Dme)
- Rhoc (ras homolog family member C): implicated via orthology, IEA based on Rho1 (Dme)
- 4930544G11Rik (RIKEN cDNA 4930544G11 gene): implicated via orthology, IEA based on Rho1 (Dme)
- Rhoa (ras homolog family member A): implicated via orthology, IEA based on Rho1 (Dme)

Further genes annotated to more specific terms (16):
Pex10, Pex26, Pex3, Pex7, Pex2, Phyh, Pex11b, Pex14, Scp2, Il2, Abcd3, Pex12, Pex13, Pex16, Pex19, Nr5a1
